Set: coronary artery disease; hypercholesterolemia
Species: Homo sapiens
Database: Harmonizome dataset GAD Gene-Disease Associations
Description: disease cluster belonging to disease group cardiovascular (Genetic Association Database)
Set type: disease
Association: gene-disease associations curated from genetic association studies
Measurement: genetic association by data aggregation from genome-wide association and other genetic association studies

Genes (8):
- AGT (angiotensinogen)
- AGTR1 (angiotensin II receptor type 1)
- APOE (apolipoprotein E)
- CETP (cholesteryl ester transfer protein)
- LPL (lipoprotein lipase)
- NOS3 (nitric oxide synthase 3)
- OLR1 (oxidized low density lipoprotein receptor 1)
- SELE (selectin E)
